Set: Oligosaccharyltransferase complex (Stt3B variant)
Species: Homo sapiens
Database: Harmonizome dataset CORUM Protein Complexes
Link: http://mips.helmholtz-muenchen.de/genre/proj/corum/complexdetails.html?id=1200
Set type: protein complex
Association: protein-protein complex associations from curated complexes
Measurement: association by literature curation

Genes (7):
DDOST, MAGT1, STT3B, DAD1, RPN2, TUSC3, RPN1
